Regulator: GFI1 (growth factor independent 1 transcriptional repressor)
Species: Homo sapiens
Database: RegNetwork

Targets (9):
- PICK1 (protein interacting with PRKCA 1)
- PIAS3 (protein inhibitor of activated STAT 3)
- CDKN1A (cyclin dependent kinase inhibitor 1A)
- RUNX1T1 (RUNX1 partner transcriptional co-repressor 1)
- ELANE (elastase, neutrophil expressed)
- GUCY1B1 (guanylate cyclase 1 soluble subunit beta 1)
- NF1 (neurofibromin 1)
- CYP27B1 (cytochrome P450 family 27 subfamily B member 1)
- BAX (BCL2 associated X, apoptosis regulator)
